GO term: glycine cleavage complex
Species: Canis lupus familiaris
Database: Gene Ontology annotations
Description: A protein complex that catalyzes the reversible oxidation of glycine. In E. coli, it has four components: dihydrolipoamide dehydrogenase, glycine dehydrogenase (decarboxylating), lipoyl-GcvH-protein and aminomethyltransferase, also known as L, P, H, and T.
Identifier: GO:0005960
Synonyms: glycine cleavage system; glycine decarboxylase complex; glycine dehydrogenase (decarboxylating) complex; glycine synthase complex
Parent terms: is a oxidoreductase complex; is a transferase complex
Aspect: cellular component
Evidence codes: IBA biological aspect of ancestor; IEA electronic annotation

Genes annotated directly (4):
- A0A8I3S8Y2: part of, IEA; IBA
- AMT (aminomethyltransferase): part of, IEA
- GCSH (glycine cleavage system protein H): part of, IEA; IBA
- GLDC (glycine decarboxylase): part of, IEA
